Organism: Canis lupus familiaris
Source: Gene Ontology annotations
Aspect: biological process
Evidence codes: IEA electronic annotation

Genes annotated directly (1):
- ATF2 (activating transcription factor 2): involved in, IEA

GO term: facial nucleus development
The process whose specific outcome is the progression of the facial nucleus over time, from its formation to the mature structure.
Identifier: GO:0021754
Parent terms: is a neural nucleus development; part of pons development
